cfa-miR-127
Canis lupus familiaris, miRDB v6.0

Method: targets predicted by MirTarget, scored from 50 to 100; a score above 80 is most likely real

Predicted targets, score 80 to 90 (2):
- KIF3B (kinesin family member 3B)
- CLNK (cytokine dependent hematopoietic cell linker)
